# TERT (telomerase reverse transcriptase)

Organism: Homo sapiens
Source: ChIP-Atlas target genes
Method: ChIP-seq peaks within 1 kb of the transcription start site, averaged over public experiments; at most 1,000 genes are listed

Genes ranked by mean peak score (602):
CMSS1, CRYBB2, KCNIP4, ELMOD1, PLA2G7, TYR, YJU2, NAV3, HOXB13, SLITRK3, LDB2, BAIAP2L2, STX6, PAXBP1, CST9, CRACR2A, CPLX2, RHOBTB2, MAP3K12, CABIN1, RHOC, DNAJA4, INTS5, ELAVL2, CYSLTR2,
BCL9, GOLGA6L6, SOX5, CASC3, ADGRG1, MDGA1, QRFPR, MECOM, SNX16, WDR74, CCDC66, ALOX12B, TNRC6A, PHYH, WT1, IGFL2, H3C10, GBA1, KCNH2, ZNF462, H2BC8, H2AC8, HECW2, ELAPOR1, CFAP276,
SHOX2, KRTAP9-6, H4C8, SLCO2A1, SPDYE14, SPDYE10, RICTOR, ERAP1, GDF5, GABRA2, OR10G9, TP53I3, CACNG2, RBFOX3, WHRN, LGR6, SPATA13, RNASE4, ANG, H3C6, KCNH7, USP17L7, PRDM6, IL1R2, SERPINB7,
ILF2, ALDH3A1, CEACAM4, TRPV1, AIFM2, RABGAP1L, PSG8, PPP2R2C, LCE4A, ZNF697, CCN1, IL17REL, BECN2, KLK14, RPL26, VOPP1, CELF2, HOXC8, LIMD1, ARAP3, COL6A1, RPAP3, LOC102723623, GOLGA6L22, SCML4,
TMEM132B, ZBTB20, KCNAB2, UGT3A2, PRMT8, ARHGAP24, NCR3, FCHSD2, SULF1, IQCJ-SCHIP1, IQCJ, WNT9B, DGKB, BCL6, NPEPL1, APOBEC1, DAB2, NCOA7, SERPINA12, NPAS3, KCNIP1, EPHX2, RD3, SLC35F3, FOXN1,
SERPINA11, NEMF, ACSM1, SYBU, CCDC146, WBP4, ELF1, RAPGEF2, H2BC13, H2AC13, LTA4H, APOC2, SMOC1, SLC9A4, EPHA10, TNR, MEIS3, CLEC16A, CELF4, MGAM2, KDELR1, CHD4, GCM2, SIGIRR, HMGA2,
KLHL32, CAPSL, NTF3, PSMF1, LIMS1, GRAMD1B, ATAD3C, SLITRK5, MTAP, THAP10, LRRC49, DPP6, SMG6, AMPD3, BTN3A3, TSC22D4, LUZP2, OVGP1, FAAP20, HMGN4, FRMD4A, KCNIP3, USP17L3, SLC16A9, LOC100132202,
FAM241A, SYT8, PTPRD, CD1A, CLRN1, GCNT2, KIAA0319, GABRA4, DACH1, GPR85, RYR3, GOLGA6L1, ANK2, OR10D3, CCL19, CFAP418, TRPA1, GBP1, CDH13, PDE4B, PDE1A, SLC6A6, NOS1, BASP1, UCP1,
PSMA8, CLEC12A, VN1R4, PLAGL1, CCDC171, FLI1, CXXC4, TNNI1, RIMBP3C, RIMBP3B, LMOD1, DHRS7C, RUNDC3B, OR1N2, DAAM1, SCGB2B2, MAB21L3, KRTAP10-4, TMEM100, IGSF5, MEIS2, GRM1, CXCL2, NTNG2, ANGPTL5,
TMEM263, SLC1A6, DCT, ACTN2, MMP9, CLEC12B, SLC17A4, TAOK3, FEZ1, HSD17B6, GCDH, FYB2, IL2RB, BBS12, TMEM8B, SLC2A12, FAM221B, CLIC1, SGCA, NECAP1, GDA, DLG2, TRPC7, ST8SIA3, ARHGEF15,
AXL, USP17L1, SEMA6D, ATP1A3, SPTSSA, SFRP2, FAM107A, LMO2, CCZ1, PHKG2, TMEM114, SST, OR1F1, BTN3A2, SRFBP1, GHR, ARK2C, ZFP14, NOL4, BRINP3, MAP3K13, HMOX1, STAT6, CDKN2A, LCE1C,
HSPA6, CHRM3, PREX2, SCARA5, KNL1, SMG5, SLC8A1, NDUFS3, KBTBD4, SPRR4, CCKBR, SLC44A5, TAC4, TFAP4, FAM171B, COLQ, WNT16, TP53I11, RFTN2, BCL7A, IZUMO2, CNOT10, INSC, OBSL1, INHA,
GNA12, FAIM, CEACAM1, OPTN, CCDC3, RAPH1, ZNF432, CHRDL2, SLC7A10, HTR3A, SLC4A10, KRTAP23-1, GABBR1, FOXA2, TNFSF4, LCK, EIF4G1, TMEM220, IKZF4, MYCBP2, KISS1, TSGA13, MAPK10, USP17L8, PAX3,
MTRNR2L2, DPYSL3, PLEKHG3, CACNG7, WNT5A, WDTC1, ST8SIA1, SOX8, MTRNR2L8, LMF1, SEMA3A, NOMO2, NCKAP5, H2BC4, H2AC6, IFNE, HTR3D, GABRG1, GCA, FOXS1, EDNRB, CPED1, POU4F3, CCN5, H2BC9,
CEACAM20, PAICS, JRK, HERC1, CACNG3, KLK10, NPY5R, TCF4, ATP2B4, TCEA3, L3MBTL2, RGPD2, RGPD1, HAPLN1, USP17L2, TM6SF2, RNPC3, NBL1, SMAP2, LRRC7, NRSN2, GSTM4, ARL9, PKIB, SSC4D,
PDE4D, NPY4R, SLCO5A1, RLN2, RIMBP3, ZSWIM2, CNPY1, CLASP2, PRLH, ANXA2, SPAG8, ETV4, DGKA, AMIGO1, NRXN1, GNAQ, GRIK1, LEF1, WASF2, MSRB2, CD5, CASP14, LRRC32, DDR2, ERICH6,
GPR88, FBXO11, SYN2, HACD1, RBMS1, MAX, TOMM22, TNFSF15, SULT1C3, MOGS, H3C15, H3C14, TMCC2, KCNJ5, CEACAM6, LUC7L2, FMC1-LUC7L2, FMC1, MS4A10, SACM1L, STMN4, MTUS2, H3C4, H2BC7, H2AC7,
LZTS1, BMP1, C11orf96, RBFOX2, ARHGEF7, IL1R1, CIB3, ZNF71, WNT10B, ZBBX, NPY2R, MRPL28, LOC645202, ISM1, DPPA5, UNKL, RIMS1, TFR2, PAX1, H3C3, CER1, POLR3E, BAG6, RPH3A, LIN28A,
ATOSA, SLC17A6, SPDYA, SPACA3, GPR137, KSR2, IGSF21, FER1L6, TMEM255B, CIMIP5, KCNN3, KCTD1, RIPOR2, HAS1, NDNF, KLK6, PIP4P2, PSMC2, FGFR4, PSG6, LILRB1, PROX1, DMRT1, CSF2RB, GLIPR1,
DGKI, SLC6A9, PHGR1, ARAP1, ADAMTSL2, MIR1-1HG, EIF2AK3, BMF, TNFRSF11B, COLEC10, SNX32, SSC5D, CCN3, FXYD1, FAT3, TENM2, NUPR2, FAM117A, SPATA31A6, OGFRL1, IGF1, DTNA, CCL7, ZNF827, TRARG1,
MAP3K2, SHF, CPEB4, ZNF860, OSBPL10, NDUFS7, C1QL4, LSAMP, DYNC1I1, H3C13, H3-4, H2BC18, CDC37, PPFIBP2, OLIG1, H4C15, H4C14, TGM2, PSG9, H2BC12L, GLRA3, ANP32E, RGS3, SMYD3, PPARGC1B,
DENND4B, USP17L4, SMUG1, SIAH3, PLEKHH2, GGA2, APOA2, FAM178B, TCL1B, TAP1, LY6G6D, NOMO3, NOMO1, POU4F1, GRIN2A, SLIT1, SIGLEC15, MRTFA, COLGALT2, VWA5B1, CD59, SLC12A5, CRH, KRT36, FNIP2,
ZFPM2, NALF1, CD300C, PI3, PF4, OR11L1, FGF14, PEBP1, ITM2C, DIXDC1, FOXI1, RNF24, C8orf74, SERPINA9, RAP1A, ACVR1C, SLAMF1, LRFN2, CHRFAM7A, RNF150, NFIA, NME8, NOX4, DPP9, GTF2IRD2B,
E4F1, KNG1, BZW1, WTAP, SOD2, FOCAD, ZNF639, PCIF1, TMEM131, PIK3C2A, XPC, LSM3, SENP6, NFIB, PEX5, KMT5B, SELENOT, RNF170, HOOK3, PLEKHG1, DYNLL2, KLF7, HK2, VEGFA, TKT,
PTGS2, IL6
